mutyh
Homo sapiens, Harmonizome dataset GeneRIF Biological Term Annotations

mutY homolog. This gene encodes a DNA glycosylase involved in oxidative DNA damage repair. The enzyme excises adenine bases from the DNA backbone at sites where adenine is inappropriately paired with guanine, cytosine, or 8-oxo-7,8-dihydroguanine, a major oxidatively damaged DNA lesion. The protein is localized to the nucleus and mitochondria. Mutations in this gene result in heritable predisposition to colon and stomach cancer. Multiple transcript variants encoding different isoforms have been found for this gene. [provided by RefSeq, Jul 2008] (NCBI Entrez Gene Database, 4595)

Set type: biological term
Association: gene-biological term associations from literature-supported statements describing functions of genes
Measurement: association by literature curation

Genes (10):
MUTYH OGG1 NUDT1 KRAS POLL MSH6 XRCC1 ERCC2 APC HUWE1
